Organism: Homo sapiens
Source: miEAA, miRPathDB GO Biological process mature

microRNAs (2):
hsa-miR-342-5p, hsa-miR-491-5p

microRNA set: positive regulation of ruffle assembly
